GO term: thromboxane A2 receptor binding
Species: Homo sapiens
Database: Gene Ontology annotations
Description: Binding to a thromboxane A2 receptor.
Identifier: GO:0031870
Synonyms: prostanoid TP receptor binding
Parent terms: is a prostanoid receptor binding
Aspect: molecular function
Evidence codes: IBA biological aspect of ancestor; IPI physical interaction

Genes annotated directly (1):
- RPGRIP1L (RPGRIP1 like): enables, IPI with TBXA2R PMID:19464661; IBA
